Organism: Homo sapiens
Source: Harmonizome dataset GeneRIF Biological Term Annotations
Set type: biological term
Association: gene-biological term associations from literature-supported statements describing functions of genes
Measurement: association by literature curation

Genes (35):
SGO2, H19, SMC5, SMC1A, MYC, SMARCA5, SMC6, ATM, RUNX1, RAD21, CC2D1A, SPI1, SMC3, IFNG, NIPBL, NANOG, RAE1, CAPN1, PLK1, CDK1, AURKB, ESR1, CDCA5, NSMCE2, ESPL1,
PLK3, HDAC8, WAPL, STAG2, CBX5, STAG1, IGF2, CTCF, MAU2, RAD21L1

Gene list: cohesin
